Organism: Homo sapiens
Source: Enrichr library ChEA 2022
Set type: target genes near binding peaks of a transcription factor in ChIP experiments
Resource: https://maayanlab.cloud/chea3/

Genes (1732):
AAAS, AAK1, AARD, AATF, ABCA5, ABCB10, ABCB6, ABCC8, ABCF2, ABCF3, ABCG2, ABHD6, ABI2, ABL1, ABL2, ABLIM1, ABR, ABT1, ABTB1, ACADM, ACIN1, ACOT1, ACOT7, ACOX2, ACOX3,
ACTN1, ACTR2, ACTRT2, ACVR2A, ADAM15, ADAM17, ADAM8, ADAMTS1, ADAMTS17, ADAMTS2, ADAMTS8, ADD1, ADD2, ADD3, ADM, ADRA1A, ADRA1B, ADSL, AFG2B, AFM, AFMID, AGA, AGPAT2, AHCTF1, AHCYL1,
AHI1, AHNAK, AHSG, AICDA, AIP, AKAP13, AKR1D1, ALDH18A1, ALDH1L2, ALDH4A1, ALG1, ALKBH6, ALOX5AP, ALS2, ALX3, AMBP, ANAPC1, ANAPC7, ANGPT4, ANGPTL1, ANGPTL2, ANK3, ANKMY1, ANKRD13A, ANKRD16,
ANKRD17, ANKRD23, ANKRD28, ANKRD53, ANKRD6, ANLN, ANP32E, ANXA11, ANXA4, ANXA8, AOAH, AP2A1, AP2A2, AP3B1, AP3S1, AP4M1, APBA3, APBB2, APOC2, APOD, APOH, APOL6, ARF1, ARF6, ARFGAP1,
ARG1, ARHGAP18, ARHGAP22, ARHGAP24, ARHGAP25, ARHGAP29, ARHGAP30, ARHGEF10, ARHGEF10L, ARHGEF2, ARHGEF4, ARID1A, ARL14, ARL4C, ARL5B, ARL8B, ARMCX3, ARRB1, ARRDC4, ARSB, ASAH2, ASB15, ASB3, ASB4, ASB6,
ASF1A, ASGR2, ASH2L, ASNSD1, ASZ1, ATF5, ATF7IP2, ATG16L1, ATOH1, ATOH7, ATP10A, ATP10D, ATP13A1, ATP1A2, ATP1A3, ATP2B1, ATP2B2, ATP6V0D1, ATP6V0E2, ATP6V1F, ATP6V1G1, ATP8A1, ATXN2L, AURKC, AUTS2,
AVPI1, AXIN2, AZIN1, B3GNT8, B4GALNT1, B4GALNT2, BAHCC1, BAP1, BAZ1B, BBOX1, BCAR1, BCAS1, BCL10, BCL2L1, BCL2L2, BCL3, BCL7A, BET1, BICD2, BIK, BIRC5, BLOC1S2, BMI1, BMP1, BNIP1,
BOLA1, BOLL, BPGM, BPI, BRD2, BRI3BP, BRPF1, BSCL2, BSND, BTBD1, BTBD10, BTBD3, BTBD9, BTF3L4, BTNL2, BTRC, BUB3, BZW1, C1QC, CAB39L, CABP1, CABP5, CABP7, CACNG3, CALB2,
CALCB, CALM1, CAMK2A, CAP1, CAPN13, CAPN3, CARD10, CARD11, CASC3, CASP4, CASP6, CASP7, CASQ2, CATSPER1, CAV3, CBLC, CBX6, CCDC38, CCDC39, CCDC66, CCDC70, CCDC80, CCDC81, CCDC91, CCHCR1,
CCIN, CCKBR, CCL17, CCL2, CCL22, CCL3, CCNA1, CCNC, CCNG1, CCNG2, CCNL2, CCT3, CCT6A, CD14, CD151, CD180, CD200R1, CD207, CD248, CD2AP, CD37, CD40, CD55, CD6, CD82,
CD8A, CDA, CDC23, CDC34, CDC37L1, CDC42EP1, CDCA5, CDK2AP1, CDK5RAP3, CDK6, CDK9, CDKN2A, CDRT4, CDS1, CDV3, CDYL, CEACAM16, CEBPA, CEP170, CEP250, CEP57, CEP78, CFAP184, CFDP1, CFLAR,
CH25H, CHCHD2, CHCHD3, CHN2, CHST10, CHUK, CIAPIN1, CIDEB, CKAP2L, CLASP1, CLCA1, CLCA4, CLCF1, CLCN7, CLDN23, CLDN8, CLEC4D, CLEC5A, CLGN, CLIC4, CLK1, CLNS1A, CLPB, CLPTM1, CLSTN1,
CLTA, CMAS, CMKLR1, CNDP2, CNNM3, CNNM4, CNOT6, CNTN1, CNTN2, COG7, COL13A1, COL15A1, COL16A1, COL18A1, COL1A1, COL20A1, COL24A1, COL27A1, COL28A1, COL4A2, COL5A1, COL5A3, COL6A1, COL9A2, COLEC12,
COMMD2, COPE, COQ4, CORO2A, COX11, COX6A1, COX8A, CPA1, CPA4, CPE, CPEB1, CPNE2, CPNE6, CPT1C, CRABP2, CREB1, CREB3L2, CREB3L3, CREB5, CRISP3, CRISPLD1, CROT, CRTC2, CRY2, CRYBA1,
CRYBB3, CRYZ, CST3, CTBP1, CTBP2, CTCF, CTDSP2, CTNND2, CTSZ, CUEDC1, CUEDC2, CUZD1, CX3CL1, CXCL11, CXCL9, CXXC1, CYB5B, CYCS, CYLD, CYP27A1, CYP46A1, CYP7B1, DAAM1, DAB2, DAP3,
DAZAP2, DBNL, DBP, DBX1, DCP1B, DCTN5, DCTN6, DCXR, DDB2, DDC, DDI2, DDT, DDX17, DDX19B, DDX21, DDX56, DECR2, DEK, DENND2D, DGAT1, DGCR6, DGKG, DHCR7, DHRS7, DHX37,
DHX9, DICER1, DIRAS2, DLD, DLGAP3, DLGAP4, DLL1, DMRTA2, DMTN, DNAJC6, DNER, DNM1L, DNMT1, DNMT3A, DNMT3B, DOCK9, DOLPP1, DPP3, DPYD, DPYS, DRD3, DRG1, DRG2, DSPP, DSTN,
DTNB, DUSP10, DUSP26, DYNC2LI1, DYNLL1, DYRK2, DZIP1, EBF1, EBF2, EBNA1BP2, ECHDC2, EDAR, EDF1, EED, EEF1B2, EEF1E1, EFHB, EFNB3, EGLN3, EGR1, EHD4, EIF2AK4, EIF4EBP2, EIF5A, ELAVL1,
ELAVL2, ELAVL4, ELK4, ELL2, ELL3, ELMO1, ELMO2, ELMOD2, ELN, EML5, EN1, EN2, ENDOD1, ENG, ENO2, ENPP1, ENTPD7, EPB41L1, EPC1, EPHA2, EPHB3, EPM2A, EPS8, EPS8L2, EPX,
ERCC8, ERN2, ERRFI1, ESPN, ETF1, ETHE1, ETS1, ETS2, EVI5, EXOC7, EXOSC3, EZH2, F13B, F2, F2RL1, F2RL3, F7, FABP9, FADS1, FARP1, FASN, FBF1, FBN1, FBXL15, FBXL18,
FBXO15, FBXO3, FBXO31, FBXO43, FBXO46, FBXW5, FBXW7, FCGRT, FCRLA, FGD3, FGD4, FGD5, FGF18, FGF22, FGF23, FGF3, FGF5, FGFR1OP2, FGFR2, FGFRL1, FGR, FHL3, FIGNL1, FKBP9, FLCN,
FLG2, FLNC, FLRT2, FN1, FNDC3B, FNDC7, FOLR2, FOXC2, FOXL1, FOXN1, FPR1, FRY, FRYL, FSCN1, FST, FSTL4, FTCD, FUBP1, FUBP3, FURIN, FUT2, FUT8, FXYD5, FYTTD1, GABARAP,
GABARAPL1, GABARAPL2, GABBR1, GABPB2, GABRA2, GABRB2, GABRG2, GAD2, GAL3ST2, GALNT11, GALNT2, GALNT5, GALNT6, GALNT7, GALNT9, GARNL3, GAS7, GATA5, GATA6, GCGR, GCLM, GCNT1, GCNT2, GDNF, GDPD1,
GDPD3, GEMIN5, GFI1, GGNBP2, GGTA1, GHSR, GIMAP1, GIPC2, GIPC3, GJB2, GLP1R, GLRX2, GLT8D2, GLUD1, GLUL, GNAS, GNG12, GNG8, GOLGA1, GOPC, GORASP2, GP2, GP5, GPC6, GPHB5,
GPR132, GPR139, GPR141, GPR162, GPR17, GPR176, GPR26, GPR37, GPR37L1, GPR45, GPR6, GPR84, GPR88, GPSM2, GRB7, GRHL1, GRHL2, GRIN2A, GRIN2D, GRK1, GRP, GSN, GSS, GSTM3, GSTM5,
GSTT2, GTF2H3, GTF2H4, GTF2I, GTF3C3, GYPA, HABP2, HACL2, HAND1, HAPLN2, HAS1, HAVCR1, HCFC1R1, HCRTR1, HCST, HDAC4, HELLS, HESX1, HFE, HHAT, HIBCH, HIC1, HIF1A, HIGD2A, HIP1,
HIRA, HK1, HKDC1, HMGA1, HMGCS2, HNF4G, HOMER2, HOXB3, HOXB8, HOXC10, HOXD9, HRC, HRH3, HS3ST3A1, HS3ST5, HSD3B7, HSH2D, HSP90AA1, HSPB1, HTR2A, HTR4, HVCN1, IBSP, IDE, IDH3B,
IER2, IFI44, IFITM5, IFNA5, IFT122, IFT20, IFT56, IGF1, IGF1R, IGF2, IGFALS, IGFBP5, IGSF3, IGSF9, IK, IKBKB, IL11, IL12A, IL17RD, IL1R1, IL23A, IL23R, IL24, IL31RA, IL3RA,
IL6, ILF3, IMP4, INCENP, INMT, INPP4A, INPP5B, INSIG1, INSL5, INSR, IPO4, IPPK, IRF3, IRF8, IRX4, ISG15, ISG20, ISL1, ITGA3, ITGAV, ITGB1, ITGB2, ITGB4, ITGB7, ITPR1,
ITPR3, JAM2, JPH1, JPH3, JSRP1, JUP, KBTBD11, KBTBD3, KCNA1, KCNA2, KCNA5, KCNAB1, KCNE1, KCNH8, KCNIP2, KCNIP4, KCNJ6, KCNK3, KCNRG, KIF21B, KIF2C, KIFC1, KIN, KLF15, KLF2,
KLF5, KLHDC2, KLHDC4, KLHL20, KLHL24, KLHL27, KLK11, KLK6, KLRK1, KPNA1, KPNA3, KRTAP5-4, KRTAP6-1, KRTAP6-2, KRTDAP, KSR1, KSR2, KYNU, LAMC1, LANCL2, LAPTM5, LARP1, LAT, LBP, LCAT,
LCK, LCMT1, LCN8, LCP1, LDB1, LDB2, LDHD, LDLRAD2, LEAP2, LGALS3BP, LGALS9, LGI2, LHB, LHX1, LHX4, LHX5, LHX6, LHX9, LIAS, LIG1, LIM2, LIMA1, LIMK1, LITAF, LMAN2,
LMO3, LONRF2, LOXL3, LOXL4, LPL, LPP, LRBA, LRPAP1, LRPPRC, LRRC39, LRRC52, LRRC55, LRRC8D, LRRFIP1, LRRN1, LRRTM2, LSG1, LSM10, LSM4, LSM8, LSP1, LTBP1, LTBP2, LY6G5B, LYAR,
LYPD2, LYPLA1, LYPLA2, LZIC, LZTR1, M6PR, MAD2L2, MADCAM1, MADD, MAEA, MALL, MANBA, MAP2K3, MAP3K13, MAP3K7, MAP4K2, MAP4K4, MAPK10, MAPK4, MAPK8IP1, MAPK9, MAPT, MARK1, MAST1, MAST3,
MATN4, MATR3, MBP, MCM10, MCM4, MCPH1, MDFI, MDFIC, MDN1, MED25, MED28, MEGF6, MEGF9, MET, METTL4, MFAP2, MGA, MGAT5B, MGLL, MGST2, MIB1, MICAL3, MIDN, MIER2, MIOX,
MITF, MKI67, MLC1, MLF2, MLPH, MLXIPL, MMD, MMEL1, MMP10, MMP2, MMP21, MMP24, MMP7, MMP9, MON2, MPP2, MPPED1, MPPED2, MPZL1, MRPL27, MRPL30, MRPS11, MRPS28, MRPS33, MS4A2,
MS4A7, MSC, MSI2, MSR1, MSRB3, MT4, MTA2, MTMR2, MTUS1, MUC2, MUC5B, MUSTN1, MUTYH, MXD4, MYADM, MYC, MYEF2, MYH14, MYH8, MYL1, MYLK, MYNN, MYO1F, MYO5B, MYO7A,
MYOT, MYT1, MYT1L, NAALAD2, NANOG, NARS2, NAV1, NBL1, NCALD, NCAM2, NCOA7, NCOR2, NDFIP1, NDRG4, NDST1, NDST2, NDUFA12, NDUFA9, NDUFB4, NDUFB5, NDUFB7, NDUFS6, NDUFV2, NEDD4L, NEK1,
NELL2, NEU2, NEUROD2, NFATC2IP, NFATC3, NFIB, NHERF1, NHERF2, NIN, NINJ1, NISCH, NKG7, NLGN1, NME7, NOL3, NOL4, NOS3, NOSTRIN, NPAS4, NPB, NPHP4, NPHS2, NPLOC4, NPM3, NPR1,
NR1D2, NR1H2, NR1I2, NRARP, NRG3, NRIP3, NRXN2, NRXN3, NSFL1C, NTNG1, NTRK3, NUBP1, NUCB2, NUCLEOLIN, NUDT1, NUDT15, NUDT3, NUP133, NUP153, NUP155, NUP160, NUP205, NXPH2, OAS2, OBSCN,
ODF2, OGDH, OMA1, OMP, ONECUT2, OPRK1, OSBPL1A, OSMR, OSR2, OTOF, OTOP2, OTP, OXCT1, OXR1, P2RX2, P2RX5, PA2G4, PABPC4, PACS1, PADI1, PADI3, PADI4, PAG1, PALMD, PAN3,
PAQR3, PAQR7, PARD3, PARN, PASK, PAWR, PAX8, PBK, PCDH17, PCDHB2, PCDHGA1, PCDHGA3, PCDHGB7, PCGF5, PCMTD1, PCNP, PCNT, PCSK2, PDCD2, PDCD6, PDE10A, PDE2A, PDE3A, PDGFB, PDGFD,
PDGFRL, PDSS2, PDYN, PDZRN3, PEBP1, PEF1, PELI2, PEX12, PFDN4, PFDN5, PFKFB2, PFN1, PGBD5, PGF, PGLS, PGM2L1, PHACTR3, PHC2, PHF10, PHF21A, PHKG2, PHOSPHO1, PHTF2, PHYHIP, PI15,
PIAS2, PIGS, PIK3C2A, PIK3CD, PIK3R1, PILRB, PIP5K1B, PITPNC1, PITX2, PJA2, PKD1L2, PKD2, PKIB, PKLR, PKP2, PLA2G10, PLA2G4F, PLA2G5, PLAC9, PLCB3, PLCD4, PLCXD1, PLD5, PLEKHA6, PLEKHA7,
PLEKHB2, PLK4, PLOD1, PLOD3, PLXDC2, PLXNA4, PMP22, PNLDC1, PNPO, PODXL2, POGK, POLD3, POLI, POLM, POLR3F, POLRMT, PON3, POP1, POU3F2, POU6F1, POU6F2, PPA1, PPEF2, PPIA, PPIH,
PPIL1, PPM1E, PPP1CA, PPP1R13B, PPP1R16B, PPP1R2, PPP1R9B, PPP2R2B, PPP2R5B, PPP3CA, PPP3R2, PPP4R1, PPP4R2, PPT1, PPT2, PPTC7, PRAM1, PRAP1, PRDM10, PRDM5, PRKAA1, PRKACB, PRKAG1, PRKCA, PRKCQ,
PRL, PRMT6, PRMT8, PROCR, PRODH2, PROKR1, PROP1, PRPF18, PRPF31, PRPF38B, PRPSAP1, PRR14, PRSS12, PSAT1, PSEN2, PSMA5, PSMB6, PSMC2, PSMC5, PSMC6, PSMD13, PSPC1, PTBP2, PTCH1, PTDSS2,
PTGDS, PTGER4, PTK6, PTN, PTP4A1, PTPN11, PTPN12, PTPN14, PTPN18, PTPN5, PTPN6, PTPRD, PTPRE, PTPRO, PTPRR, PTPRZ1, PTTG1IP, PVR, QDPR, QRICH2, QTMAN, R3HDM2, RAB10, RAB15, RAB17,
RAB1B, RAB25, RAB27B, RAB3A, RAB3B, RAB5C, RAC2, RAD23B, RAG1, RALB, RALGDS, RAN, RANBP2, RANBP9, RANGAP1, RAP1B, RARG, RASGEF1A, RASGEF1C, RASGRP2, RASIP1, RASSF8, RB1CC1, RBM34, RCOR2,
RDM1, REEP5, REPIN1, REPS1, RER1, REXO1, RFC2, RFK, RFX2, RFX5, RFXAP, RGS10, RGS20, RGS3, RGS5, RHAG, RHBDD3, RHD, RHOF, RHOH, RHOJ, RIBC2, RIMS1, RIN2, RING1,
RIOK2, RMND5A, RMND5B, RNASEH2A, RND2, RNF122, RNF126, RNF130, RNF14, RNF183, RNF20, RNF34, RNF43, RNF44, RNH1, RNPS1, ROGDI, RORC, RPIA, RPL21, RPL23A, RPL27A, RPL29, RPL37A, RPL38,
RPL7A, RPN2, RPP14, RPRM, RPRML, RPS11, RPS13, RPS23, RPS27, RPS3A, RPS6KA1, RPS6KA2, RPS6KC1, RPS9, RRAGC, RRBP1, RSPO3, RSPO4, RTN4, RTP2, RUFY1, RUNX1, RXFP4, RXRA, RXRG,
S100A3, S100B, SAA1, SAA2, SAC3D1, SAFB, SAFB2, SALL1, SALL4, SAMD12, SAMM50, SAP30BP, SARDH, SASS6, SBSN, SCAMP3, SCAMP4, SCARA3, SCARB2, SCHIP1, SCLY, SCN7A, SCN9A, SCPEP1, SCRG1,
SCUBE1, SCUBE2, SDC2, SDCBP, SDF2, SDK1, SDK2, SEC14L2, SEC24B, SELENBP1, SEMA3G, SEMA4D, SEMA5A, SENP2, SENP7, SERINC5, SERPINA10, SERPINB11, SERPINB9, SERTAD2, SETD5, SETMAR, SFI1, SFMBT2, SFN,
SFRP2, SFT2D2, SFXN5, SGCB, SGCD, SGK2, SGPP1, SH2D4B, SH3BGRL3, SH3BP2, SH3BP5, SH3GLB1, SH3TC1, SHANK3, SHB, SHBG, SHC2, SIDT1, SIM1, SIPA1L1, SIPA1L2, SIRPB1, SIRT2, SIRT5, SIX2,
SLA2, SLBP, SLC12A7, SLC14A1, SLC16A3, SLC17A7, SLC18A1, SLC1A2, SLC20A1, SLC22A15, SLC22A3, SLC22A8, SLC23A1, SLC23A2, SLC25A17, SLC25A35, SLC27A1, SLC27A2, SLC27A4, SLC28A1, SLC2A10, SLC30A1, SLC33A1, SLC33A2, SLC34A2,
SLC34A3, SLC35B1, SLC35B3, SLC35D2, SLC35F4, SLC35F5, SLC38A1, SLC39A8, SLC41A2, SLC44A2, SLC4A1AP, SLC5A10, SLC5A2, SLC5A8, SLC6A2, SLC7A13, SLC8A1, SLC8A2, SLC9A1, SLC9A4, SLC9A5, SLCO5A1, SLIT1, SMAD5, SMARCA2,
SMARCD2, SMARCD3, SMG6, SMOC2, SMUG1, SMURF1, SMURF2, SMYD2, SNAP29, SNAPC4, SNCA, SNF8, SNRPA, SNW1, SNX11, SOCS2, SOD1, SORBS1, SOX12, SOX2, SOX6, SP8, SPAG9, SPATA20, SPATS1,
SPEF1, SPINT4, SPIRE2, SPON1, SPP2, SPPL3, SPRR2D, SPTLC1, SRC, SREBF1, SRXN1, SS18, SSPN, ST3GAL3, STAB1, STARD10, STARD5, STARD9, STAT1, STC2, STEAP1, STIM1, STK17B, STOX2, STRBP,
STX6, STYK1, STYX, SULT2B1, SUMF2, SURF6, SUSD4, SUZ12, SVIL, SWAP70, SYCN, SYCP3, SYF2, SYMPK, SYN2, SYNC, SYNPO, SYNPR, SYT11, SYT16, SYT4, SYTL2, TAAR6, TAC4, TACC1,
TACR1, TACR2, TAF5, TANC1, TANC2, TAOK1, TARBP2, TASP1, TBC1D12, TBC1D20, TBC1D24, TBL2, TBXAS1, TCF3, TCF7L2, TEAD4, TEK, TEKT2, TERF2IP, TERT, TESK2, TEX15, TEX22, TFDP1, TFPI2,
TFRC, TGFB1I1, TGFB2, TGIF2, TGM5, TGM6, THAP3, THBS3, THEM4, THPO, THRB, THUMPD2, THYN1, TICAM2, TIMM13, TIPRL, TLK2, TLR6, TM2D2, TM4SF1, TM4SF20, TMCC1, TMCC2, TMCO4, TMEM100,
TMEM106B, TMEM116, TMEM119, TMEM121, TMEM131, TMEM132A, TMEM44, TMEM45A, TMEM52, TMEM53, TMEM54, TMEM59, TMEM65, TNFAIP3, TNFAIP6, TNFRSF17, TNFRSF18, TNFSF10, TNFSF11, TNS3, TNXB, TOMM40L, TOP3B, TOR1AIP1, TOR3A,
TPD52, TPK1, TPTE, TRAF3, TRAM2, TRAP1, TRAPPC6A, TRAT1, TRIB3, TRIM16, TRIM2, TRIM21, TRIM24, TRIM25, TRIM28, TRIM34, TRIM44, TRIM47, TRIM7, TRIM8, TRIP6, TRPM1, TRPM2, TRPV5, TRRAP,
TSC22D1, TSHB, TSHZ1, TSHZ3, TSPAN13, TSPAN5, TSPYL4, TSSC4, TTC14, TTLL11, TTLL3, TTLL5, TTYH1, TUBB6, TUBD1, TUFT1, TUSC3, TXLNB, TXN2, TXNL1, TXNRD1, TYROBP, TYRP1, TYW2, U2AF1,
UAP1L1, UBAP2L, UBASH3A, UBE2E3, UBE2V1, UBE3A, UBE3B, UBE3C, UBR1, UCP3, UFC1, UGCG, UHRF2, UNC119, UNC13A, UNC5A, UNC5B, UNC93A, UNCX, UNKL, UPF3A, UPK3A, UPK3B, UPP1, USP1,
USP10, USP14, USP29, USP35, USP48, USP54, UTRN, VAV1, VAV3, VEGFA, VEPH1, VEZF1, VGLL4, VKORC1, VMO1, VPS16, VPS18, VPS25, VPS37B, VPS37D, VPS41, VSNL1, VSX1, VWF, WBP1,
WDR19, WDR33, WDR35, WDR41, WDR43, WDR5, WDR53, WDR75, WFDC3, WFIKKN2, WHRN, WIF1, WIPI2, WNK2, WNT10A, WNT10B, WNT11, WNT2B, WNT5A, WNT6, WNT7B, WSB2, WWC2, XAB2, XKR7,
XKR8, XPA, XPO6, XRCC5, XRRA1, YME1L1, YPEL5, YWHAG, YWHAZ, ZBED4, ZBTB11, ZBTB12, ZBTB32, ZBTB7B, ZBTB9, ZC3HAV1, ZCCHC10, ZCCHC8, ZDHHC12, ZDHHC16, ZDHHC7, ZDHHC8, ZFP30, ZFP41, ZFPM2,
ZFYVE16, ZHX3, ZIC4, ZMYM1, ZNRF2, ZSWIM3, ZSWIM5

Gene set: MYC 19915707 ChIP-ChIP AK7 Human
Study: PMID:19915707
